Organism: Homo sapiens
Source: Harmonizome dataset NURSA Protein Complexes
Set type: protein complex
Association: protein-protein complex associations by identification of protein in complex recovered using IP-MS
Measurement: protein complex by immuno-precipitation followed by mass spectrometry

Genes (268):
CDC5L, DHX9, JUP, KHDRBS1, SMC3, SF3B3, RBBP4, HSPA8, GTF3C5, GATAD2B, VIM, EFTUD2, ANLN, NCOR2, SF3B1, TUBA3E, MCM4, CNOT1, TARDBP, PM20D2, TAF6, CEP131, C4B, CTNNA1, HSPA1B,
RPL7A, RUVBL2, GAPDH, EEF1A2, DDX50, ATAD5, NAB1, GTF3C2, TOP1, RANBP2, DDX5, PCBP1, KIF11, SYMPK, NUCLEOLIN, SSRP1, NACC1, SP1, EEF2, MCM6, LAMC1, CNOT3, FIP1L1, NUP153, PRPF4,
HSPA6, PELP1, SQSTM1, SMARCA5, ACTB, HSPA5, ATP5F1B, TAF15, RBM25, APC, CTNND1, NAB2, RFC4, TUBB4B, PYHIN1, EPRS1, FNBP4, SMARCC2, ILF2, U2AF1, DNM2, PAXBP1, LAS1L, PRPF8, RPS2,
DDX46, CHAF1B, CCT8, INTS4, RAD50, MRE11, NSUN2, RPL4, USP39, TACC1, RPRD2, UBN2, GTF2IRD1, AHNAK, SEC16A, RBM10, CCT3, CNN2, DDB1, CHD8, GTF3C3, MCM2, SYNE2, RACGAP1, MSH2,
SART1, TFIP11, PATL1, INTS6, DDX23, ARHGAP45, TUBA1B, BHLHE40, MKI67, TUBB7P, ENO1, PPP1R10, HSP90B1, IGFBP3, TUBB6, PRDX1, PARP1, TOP2B, HNRNPK, PRRC2A, ARID2, EPB41L2, CBX3, XPO1, ACTL6A,
MCM7, SMARCA4, CCAR2, DSP, CCT2, DHX15, NUMA1, SMARCAD1, EEF1A1, HDGF, MTREX, API5, NPAT, SDC4, TUBB, CLASP1, PUM1, MTBP, DDX19A, SCAF8, PRPF3, DDX3X, YEATS2, RIF1, PPWD1,
TPR, NUP133, ACTC1, TANC1, HDLBP, RUVBL1, TCOF1, HNRNPH2, DLAT, HCFC1, TUBA1C, NOP2, EIF4A2, BAZ1B, CHAF1A, CCT4, MYBBP1A, DIDO1, RRM2, UBA1, IQGAP1, TUBB2A, DDX17, SF3B2, HLTF,
CD2BP2, GTSE1, CAND1, SEPTIN9, TRIP13, H4C1, CHERP, RPLP0, RPS27A, TPX2, SCAF4, PHF8, KIF22, RPL8, H2AC7, RANGAP1, RAVER1, PRKDC, CLASP2, KIF2C, CPSF7, PRPF6, DDX3Y, HNRNPM, SMC1A,
RBM14, HSP90AB1, GTF3C1, SDC1, EWSR1, MATR3, PRPF40A, RCN1, CCT7, TRRAP, ARHGEF2, EIF4A3, INO80, RBMXL1, HSP90AA1, U2AF2, PDS5A, PTBP1, SNRNP200, HSPA2, INTS1, CCAR1, TTK, NCOR1, PUF60,
TOX4, U2SURP, HDAC1, DDX52, RFC2, HNRNPU, MYO5C, PCBP2, ZBTB14, RBM45, KIF14, DDX21, HELLS, RFC5, GTF2I, MDC1, DENND2B, PPP1CC, DDIT4, RFC3, DIAPH3, IFI16, RFC1, SMARCA1, PBRM1,
XRCC6, RPS3A, HSPG2, MLH1, KIF23, MSH6, PKP3, TOP2A, DDX39A, MAD1L1, SNRNP40, SF3A3, SF3A1, HSPA1L, RBM17, RBBP7, NIBAN2, SUPT16H

Gene list: BL4588 (CHAF1B)
